Organism: Schizosaccharomyces pombe
Source: PomBase single-locus phenotype annotations

Genes whose perturbation gives this phenotype (1):
- tea2 (kinesin family plus-end directed microtubule motor Tea2): tea2-E366A (amino_acid_mutation, Not assayed or wild type, microscopy) PMID:15177031

Phenotype: decreased protein transport along microtubule to cell tip during vegetative growth
A cellular process phenotype observed in the vegetative growth phase of the life cycle in which protein transport along microtubules to the cell tip is decreased. Transport of all proteins or a specific protein may be affected.
Identifier: FYPO:0005833
Synonyms: decreased protein movement along microtubule to cell tip during vegetative growth; reduced protein transport along microtubule to cell tip during vegetative growth
Parent terms: is a abnormal protein transport along microtubule to cell tip during vegetative growth
